Organism: Homo sapiens
Source: miEAA, NPInter mature

microRNAs (29):
hsa-miR-1271-5p, hsa-miR-1306-3p, hsa-miR-135b-5p, hsa-miR-15b-5p, hsa-miR-16-1-3p, hsa-miR-182-3p, hsa-miR-18a-3p, hsa-miR-18b-5p, hsa-miR-195-3p, hsa-miR-224-5p, hsa-miR-2355-5p, hsa-miR-26b-3p, hsa-miR-29a-5p, hsa-miR-29b-2-5p, hsa-miR-338-3p, hsa-miR-342-3p, hsa-miR-34a-3p, hsa-miR-34c-3p, hsa-miR-3529-5p, hsa-miR-379-3p, hsa-miR-424-5p, hsa-miR-449a, hsa-miR-449b-3p, hsa-miR-4735-5p, hsa-miR-493-5p,
hsa-miR-497-3p, hsa-miR-503-3p, hsa-miR-627-5p, hsa-miR-96-3p

microRNA set: NAGPA
